Organism: Sus scrofa
Source: Gene Ontology annotations
Aspect: biological process
Evidence codes: ISS sequence or structural similarity

Genes annotated directly (3):
- EGF (epidermal growth factor): involved in, ISS
- HMGB2 (high mobility group box 2): involved in, ISS
- TXN (thioredoxin): involved in, ISS

GO term: positive regulation of DNA binding
Any process that increases the frequency, rate or extent of DNA binding. DNA binding is any process in which a gene product interacts selectively with DNA (deoxyribonucleic acid).
Identifier: GO:0043388
Synonyms: up regulation of DNA binding; up-regulation of DNA binding; upregulation of DNA binding
Parent terms: is a positive regulation of binding; is a regulation of DNA binding
